Factor: LRRFIP1 (LRR binding FLII interacting protein 1)
Species: Homo sapiens
Database: ChIP-Atlas target genes
Method: ChIP-seq peaks within 1 kb of the transcription start site, averaged over public experiments; at most 1,000 genes are listed

Genes ranked by mean peak score (280):
XKR7, NPAS4, IQSEC3, GLRA1, MTRNR2L2, CELSR3, L1CAM, HTR5A, EPHA10, CPLX2, MTRNR2L8, RAB37, SNAP25, SST, MAPK8IP2, CHGB, SCRT1, BARHL1, LHFPL5, HPCA, CYB5R4, PTPRN, HS3ST2, NPPB, GRM2,
SLC39A3, ANK1, VWC2L, SLC12A5, OGDHL, STMN3, GRM1, VGF, DNAJC6, MMP24, TMEM181, CRH, UNC80, SRRM3, SVOP, KCNH4, NRSN1, KCNH6, NTSR2, CHRM4, RANBP3, S100A8, CPNE9, OPRM1, WDR74,
CHRNB2, CHGA, SCGN, SEZ6, GDAP1L1, CCDC92B, GJA10, HES3, H4C12, SCRT2, AAR2, GPR6, IPO4, SNRPB2, NPDC1, ZNFX1, KDM3A, KCNK12, CLVS1, IRF9, PRMT5, TSEN54, STX18, GTF3C3, CASKIN2,
RUNDC3A, MRPS18C, HELQ, FUS, CTXN2, AP3B2, CDK5RAP1, RGPD2, RGPD1, SCFD1, PLEKHM3, HEXIM1, NMS, MRPL53, TRDMT1, RPH3A, DPP10, GRIA2, RPS6, ACSL6, NDUFAF1, IFT38, TTI2, SF3A3, UNC13A,
MRPL44, TPH2, TBC1D19, SCAMP5, TCAF2, ZC3H6, HDAC2, TOMM22, RABGGTA, PMVK, ARL6IP1, GPR78, NET1, STX16, DHRS4, EIF4A3, POLR3D, LAMTOR5, FRA10AC1, DTD2, TACO1, LDAH, GPR158, GDAP1, ATP6V1B2,
PNPT1, PAQR4, UBE2Q1, STAT3, SLC25A21, MED23, DUS1L, NSUN5, NRL, BICDL1, AP3S2, PCNA, EAPP, WDR11, WDR36, WASHC1, PHF20, SCG3, PDE1C, MARCHF4, HTR1A, MRPL45, FTL, AKR1C1, NEURL2,
DNMT3A, CTSA, C14orf119, ACIN1, G6PC3, KANSL3, UTP3, TSSK6, NDUFA13, HEMK2, COPS7B, SRSF6, SEZ6L2, PCK2, ASPHD1, RBSN, NUP54, LRRC59, CCT7, ZC3H7A, RPL31, PMS2, CITED2, AIP, AIMP2,
NOP58, TRIP4, SF3B6, RAD54L2, PRDX1, MBIP, H4C5, FAM228B, SUPT7L, SLC4A1AP, KCNB1, MNAT1, H4C15, H4C14, YIF1A, TMEM242, TMEM186, PMM2, DCP1A, CWC25, PCID2, CUL4A, PET117, NOL10, MRPL21,
KAT14, IGHMBP2, CDIP1, HSP90AB1, NUP153, CLK1, SIRT4, MOCS3, DPM1, DDX39B, USPL1, HMGB1, TMA16, KRR1, APPBP2, NUP62, NBPF1, IL4I1, ATF5, SREK1IP1, CWC27, TMEM198, PEX3, KIAA1586, CNPY3,
CHPF, ADAT2, H4C11, ALKBH2, RPL15, PTP4A2, PPM1G, NKIRAS1, IFTAP, SMG8, GLE1, PABPN1, ZNF23, SPATC1L, SNRPB, MIA2, INTS12, GSTCD, DPY19L4, ASXL1, ACTR3, AARS2, SDAD1, KLHL20, IPO11,
NFE2L1, CNEP1R1, RBM45, NUDT4, DDX1, LONP2, GMCL1, ABCC11, PAFAH2, ZNG1E, ZNG1C, SRSF5, POLDIP3, NHLRC1, NUDT13, DDIT4, FASTKD2, EFHD1, ACYP2, UBN2, NOL11, SNAP47, RPS3, MRPL3, JMJD4,
THOC3, RARS1, RAB5IF, TSSC4, TNF
